Module: M15.53 Erythrocytes
Species: Homo sapiens
Database: BloodGen3 blood transcription modules
Module aggregate: A37
Method: co-expression across 16 blood transcriptome conditions

Genes (24):
BRD4 CDKL1 DCAF6 DPCD DPM2 EPB41 HMBS HPS1 KLC3 LOC643008 LOC648434 LOC650898 MAP2K3 MICAL2 MXI1 NPRL3 ODAD4 RAB3IL1 SLC38A5 SLC6A8 TCP11L2 TGM2 TMPRSS9 WNK1
